Organism: Danio rerio
Source: Gene Ontology annotations
Aspect: biological process
Evidence codes: IMP mutant phenotype

Genes annotated directly (1):
- tsc2 (TSC complex subunit 2): acts upstream of or within, IMP PMID:28888969

GO term: regulation of action potential firing pattern
Any process that regulates the temporal pattern of a sequence of action potentials in a neuron.
Identifier: GO:0099608
Synonyms: spike train sculpting
Parent terms: is a regulation of action potential
Regulates: regulates spike train
